Organism: Drosophila melanogaster
Source: FlyEnrichr library GO Biological Process GeneRIF
Set type: genes linked to the term through PubMed papers that mention both

Genes (15):
- 192347
- Atx2 (Ataxin-2)
- Dif (Dorsal-related immunity factor)
- Delta (delta)
- Drs (Drosomycin)
- foxo (forkhead box, sub-group O)
- me31B (maternal expression at 31B)
- mir-124 (mir-124 stem loop)
- mir-276a (mir-276a stem loop)
- mir-958 (mir-958 stem loop)
- pelo (pelota)
- per (period)
- tim (timeless)
- Tis11 (Tis11 zinc finger protein)
- Tl (Toll)

Set: posttranscriptional regulation of gene expression (GO:0010608)
